Organism: Homo sapiens
Source: Enrichr library DisGeNET
Set type: genes associated with a disease
Resource: https://www.disgenet.org

Genes (49):
ACVR1 ACVR2B AR ASD1 BMP4 BRAF CCDC22 CCN1 CD163 CD1A CD274 CD68 CFC1 CRELD1 DCT DHCR7 DNAH11 DYNC2LI1 ECD EGFR EVC EVC2 FANCB FGFR2 GATA4
GATA6 GLI1 IFNA1 IFNA13 IFT172 KAT6B KRAS LONP1 MAP2K1 MKS1 MMP21 NR1D2 NR2F2 NRAS PITX2 PTPN11 RAF1 S100A1 S100B TBX2 TBX5 WASHC5 ZHX2 ZIC3

Gene set: Endocardial Cushion Defects
